GO term: embryonic camera-type eye morphogenesis
Species: Sus scrofa
Database: Gene Ontology annotations
Description: The process in which the anatomical structures of the eye are generated and organized during embryonic development.
Identifier: GO:0048596
Parent terms: is a embryonic eye morphogenesis; part of embryonic camera-type eye development; part of camera-type eye morphogenesis
Child terms with annotated genes: optic vesicle morphogenesis (1); embryonic camera-type eye formation (5)
Aspect: biological process
Evidence codes: IEA electronic annotation

Genes annotated directly: involved in, IEA (4):
FOXF2, HIPK1, HIPK2, TH

Further genes annotated to more specific terms (6):
PROX1, TWIST1, PHACTR4, SIX3, SOX11, STRA6
